Gene group: Tubulin carboxypeptidase families
Species: Homo sapiens
Database: HGNC gene groups
Description: Microtubules are a major component of the cytoskeleton and can accumulate a plethora of modifications. The microtubule detyrosination cycle is one of these modifications; it involves the enzymatic removal of the C-terminal tyrosine of α-tubulin on assembled microtubules and the re-ligation of tyrosine on detyrosinated tubulin dimers. This modification cycle has been implicated in cardiac disease, neuronal development, and mitotic defects. The vasohibin and microtubule-associated tyrosine carboxypeptidase enzyme families are responsible for microtubule detyrosination. The two enzyme families are evolutionary unrelated. The vasohibins have a catalytic domain that belongs to the cysteine peptidases family, while the MATCAPs catalytic domain belongs to the Gluzincin clan of zinc metalloproteases, bearing a degenerate version of the family signature motif (HExxxH instead of HExxH). References: PMID:38811347.
Identifier: HGNC group 3667
Child terms with annotated genes: Microtubule associated tyrosine carboxypeptidase family (MATCAP) (2); Vasohibin family (VASH) (2)

Microtubule associated tyrosine carboxypeptidase family (MATCAP) (2):
MATCAP1 MATCAP2

Vasohibin family (VASH) (2):
- VASH1 (vasohibin 1)
- VASH2 (vasohibin 2)
